# Alveolar macrophage, Lung

Organism: Homo sapiens
Source: CellMarker 2.0
Tissue: Lung
Condition: normal

Marker genes (9):
- APOE (apolipoprotein E): experiment (PMID 32810439, 33382972)
- GPNMB (glycoprotein nmb): experiment (PMID 33382972)
- MARCO (macrophage receptor with collagenous structure): experiment (PMID 32810439)
- CD68 (CD68 molecule): experiment (PMID 30554520)
- FBP1 (fructose-bisphosphatase 1): experiment (PMID 32810439)
- INHBA (inhibin subunit beta A): experiment (PMID 33382972)
- MSR1 (macrophage scavenger receptor 1): experiment (PMID 32810439)
- ALOX5AP (arachidonate 5-lipoxygenase activating protein): experiment (PMID 33382972)
- APOC1 (apolipoprotein C1): experiment (PMID 33382972)

Cell Ontology: CL:0000583
Papers: Single-Cell Transcriptomic Analysis of Human Lung Provides Insights into the Pathobiology of Pulmonary Fibrosis. American journal of respiratory and critical care medicine 2019 (PMID 30554520) | Elevated Calprotectin and Abnormal Myeloid Cell Subsets Discriminate Severe from Mild COVID-19. Cell 2020 (PMID 32810439) | Distinct developmental pathways from blood monocytes generate human lung macrophage diversity. Immunity 2021 (PMID 33382972)
